Organism: Homo sapiens
Source: Harmonizome dataset COMPARTMENTS Curated Protein Localization Evidence Scores
Set type: cellular component
Association: protein-cellular component associations by integrating evidence from manual literature curation
Measurement: association by literature curation

Genes (2):
PIK3CA, PIK3R1

Gene set: phosphatidylinositol 3-kinase complex, class ia
A class I phosphatidylinositol 3-kinase complex that possesses 1-phosphatidylinositol-4-phosphate 3-kinase activity; comprises a catalytic class IA phosphoinositide 3-kinase (PI3K) subunit and an associated SH2 domain-containing regulatory subunit that is a member of a family of related proteins often called p85 proteins. Through the interaction with the SH2-containing adaptor subunits, Class IA PI3K catalytic subunits are linked to tyrosine kinase signaling pathways. (Gene Ontology, GO_0005943)
